Disease: Majeed syndrome
Species: Homo sapiens
Database: GenCC gene-disease validity submissions
Identifier: MONDO:0012316

Genes (1):
- LPIN2 (lipin 2): definitive (autosomal recessive, ClinGen) PMID:15994876 PMID:17330256; strong (autosomal recessive, Labcorp Genetics (formerly Invitae)) PMID:15994876 PMID:23087183; supportive (autosomal recessive, Orphanet); strong (autosomal recessive, PanelApp Australia) PMID:15994876 PMID:31727123
